Relations of Homo sapiens CSF3 in curated interaction databases, through Pathway Commons

CSF3 interacts with AHNAK2 (BioGRID) [PMID 33961781]; COL14A1 (BioGRID) [PMID 33961781]; CSF3R (BIND/IntAct/DIP/HPRD) [PMID 10364174, 10537111, 16492764]; ELANE (HPRD) [PMID 14587040]; MYO18A (BioGRID) [PMID 33961781]; NRN1 (BioGRID) [PMID 33961781]; PARVG (IntAct/BioGRID) [PMID 32296183]; PTPRG (BioGRID) [PMID 33961781]; PTPRJ (BioGRID) [PMID 33961781]; S100P (BioGRID) [PMID 36233301]; SCARB1 (BioGRID) [PMID 33961781]; TBX3 (IntAct/BioGRID) [PMID 32296183].